Phenotype: decreased keratohyalin granule size
Species: Mus musculus
Database: Mouse Genome Informatics, Mammalian Phenotype annotations of single-gene genotypes
Description: reduced size of the irregularly shaped basophilic granules in the cells of the stratum granulosum of the epidermis that may play a role in keratinization and barrier function
Identifier: MP:0009607
Synonyms: decreased keratohyaline granule size; reduced keratohyalin granule size; reduced keratohyaline granule size
Parent terms: is a abnormal keratohyalin granule morphology

Genes whose perturbation gives this phenotype (6):
- Slc27a4 (solute carrier family 27 (fatty acid transporter), member 4): Slc27a4<tm1Wsr>/Slc27a4<tm1Wsr> PMID:12821645; Slc27a4<tm1.1Wsr>/Slc27a4<tm1.1Wsr> PMID:12821645
- Zfp750 (zinc finger protein 750): Zfp750<tm1b(EUCOMM)Wtsi>/Zfp750<tm1b(EUCOMM)Wtsi> PMID:37115925
- Pnpla1 (patatin-like phospholipase domain containing 1): Pnpla1<tm1a(KOMP)Wtsi>/Pnpla1<tm1a(KOMP)Wtsi> PMID:28369476
- Nin (ninein): Nin<tm1d(EUCOMM)Hmgu>/Nin<tm1d(EUCOMM)Hmgu> PMID:30923192
- Dmkn (dermokine): Dmkn<tm1Jonca>/Dmkn<tm1Jonca> PMID:24794495
- Nipal4 (NIPA-like domain containing 4): Nipal4<tm1Akih>/Nipal4<tm1Akih> PMID:29174370
